Compound: HEXESTROL
Species: Homo sapiens
Database: DGIdb

Targets (7):
- ALOX15B (arachidonate 15-lipoxygenase type B): DTC
- CYP3A4 (cytochrome P450 family 3 subfamily A member 4): DTC
- ESR1 (estrogen receptor 1): inhibitor; GuideToPharmacology
- NFE2L2 (NFE2 like bZIP transcription factor 2): DTC
- CYP2C9 (cytochrome P450 family 2 subfamily C member 9): DTC
- AR (androgen receptor): DTC
- GMNN (geminin DNA replication inhibitor): DTC
